GO term: sigma factor antagonist activity
Species: Pseudomonas aeruginosa PAO1
Database: Gene Ontology annotations
Description: The function of binding to a sigma factor and stopping, preventing or reducing the rate of its transcriptional activity.
Identifier: GO:0016989
Synonyms: anti-sigma factor activity
Parent terms: is a transcription corepressor activity
Aspect: molecular function
Evidence codes: IBA biological aspect of ancestor; IEA electronic annotation; IMP mutant phenotype; ISS sequence or structural similarity; NAS non-traceable author statement

Genes annotated directly (12):
- flgM (protein FlgM): enables, IMP PMID:11872701
- foxR (anti-sigma factor FoxR): enables, IMP PMID:16484199
- fpvR (protein FpvR): enables, IMP PMID:12492864
- mucA (sigma factor AlgU negative regulator MucA): enables, IMP PMID:22842599; IEA; IBA
- PA0150 (transmembrane sensor): enables, NAS PMID:18086184
- PA0471 (transmembrane sensor): enables, IMP PMID:16484199
- PA1364 (transmembrane sensor): enables, NAS PMID:18086184
- PA2895 (hypothetical protein): enables, IMP PMID:26620262
- PA3409 (transmembrane sensor): enables, ISS PMID:18086184
- PA3900 (transmembrane sensor): enables, ISS PMID:18086184
- PA4895 (transmembrane sensor): enables, NAS PMID:18086184
- vreR (sigma factor regulator VreR): enables, IMP PMID:19730690
